Organism: Homo sapiens
Source: ChEA3 tissue library, liver
Content: genes co-expressed with the factor in samples of this tissue

Co-expressed genes (300):
ZNF814, HERC2P8, HERC2P5, AFF3, FTO, CFAP54, ASB3, CLSTN2, PARP15, RP13-213K19.1, WNK4, SCGB2A2, GNRHR2, TMEM212, HNRNPA1P57, NBPF6, CYSLTR1, CPB1, C4orf36, MLPH, ZNF552, ACBD7, CELSR1, PTPRT, FAM27E2,
ODF2L, ABCC11, RP11-497H16.5, NEDD4, SYT1, RP11-383B24.3, GSG1, WDPCP, PBX1, LMX1B, RP5-996D20.3, MUC16, TGIF1P1, RP11-188P8.3, BMPR1B, RP11-62L10.1, EEF1GP6, CEP126, ORC4, NBPF4, RP11-543P15.1, SLC25A24P2, HMGN1P36, FABP5P14, RP11-692E14.1,
LLNLR-304A6.2, XKR9, PATJ, NHSL2, CYP4F23P, TTC6, KLHL33, FRMPD3, RP4-730D4.1, SPC25, ZNF587B, SYCP2, RP11-341G2.3, FSIP2, OPHN1, TBC1D8B, SLC15A2, SRARP, SPTBN5, RP11-281P11.1, RP11-153M7.3, RASSF10, FAM241A, ELAPOR1, INSYN2A,
MTND5P24, C3orf52, RP11-346M5.1, HTN1, ATP9B, NPY1R, SFT2D2, IGSF21, ST6GALNAC2, KPNA5, KB-1562D12.2, MTND5P18, RP11-452D2.2, RET, BCL2, LONRF2, ARHGAP32, MBOAT2, ASTN2, MIPOL1, CYP4Z2P, BCAS1, MUC1, ZNF91, TP53I11,
MORC4, TMEM106A, ZNF440, AUTS2, RP11-402K9.1, INPP5J, SULT1B1, MTND5P34, RP11-216M21.1, SRGAP3, PRR36, ZC3H11D, MTND5P19, COL28A1, GRAMD4P8, KCNC4, SPDEF, CAPN13, SHISA9, TRPS1, ZNF445, GYG2P1, MTND5P30, IRX5, MYO7A,
SOD1P1, CBFA2T2, ZNF793, TCTN1, KRTAP4-16, GRAMD4P3, FRK, OTUD7B, TBC1D9, GLIPR1L2, PAICSP7, ZNF264, COL9A2, CCDC117, RASEF, RP1, PROB1, ZSCAN30, TMEM45A, RPAP2, CACNA1D, SLC2A11, CDKL5, GABPB2, CIAPIN1P,
PCDHA4, RAB6C, CASZ1, CCSER1, SLC35E3, ZNF329, ZNF431, ZNF8, SIPA1L3, ERBB4, PEX26, KIF16B, SLC4A8, RP11-19J5.1, POLR2J3, RP5-1000K24.2, SNX18P13, DDX50P1, TFAP2A, ANKMY1, AC012513.4, ARHGAP22, PHC3, NBPF22P, OR4F13P,
PKNOX2, CELSR2, ADAM3A, PDZD2, SYT13, CYB5R5, CTD-2245F17.3, SLC9A4, FGF5, PIK3R3, FAXC, RNF213, NOPCHAP1, RP11-169E6.3, SYNE2, GK5, ABCC5, SPEN, OR4C1P, XRCC2, KMT2D, ANKRD20A11P, REXO1L1P, ARID1A, IZUMO2,
GRAMD4P1, CHMP7, ZNF562, TMEM268, MRTFB, RP11-124L9.1, ARFGEF3, ELOCP33, VPS13B, ATP10B, RP11-434D2.9, RP11-278I4.1, RP11-124L9.2, ZNF609, TMEM182, RUNX1, POU5F1P4, RBPMS2P1, ABCC12, ZNF506, LDHAL6CP, CTD-2046J7.1, AGO3, INTU, ARID2,
ARHGAP40, RBM28, UVSSA, MED13L, REV3L, MAPT, RPS6KA5, THSD4, RAD51D, ZNF417, SMAD2, ITIH6, IFT122, HID1, KLF8, ZNF43, SRCAP, RP11-648O15.1, ZNF528, AC007563.4, CRYBB2P1, RP11-124L9.6, FAM227A, KIR3DX1, GATA3,
DNAJC10, MTCO1P46, WTIP, ZNF652, CRACR2A, MTCL2, AL049794.1, OR14J1, ADCY2, RP11-586D19.1, ASH1L, SCAND2P, CTD-2583A14.11, ZNF26, CACNA2D2, KANSL1, GASK1B, LPP, MTND1P8, ZNF554, CCDC125, MYO5C, EP300, ZNF586, HLA-DQA1,
EVL, SPTLC2, BLOC1S6, STMND1, SZT2, RP11-307A17.2, PLA2R1, LIG3, TLE3, MTND1P21, TMEM63C, PRKACG, HECTD4, ZNF347, DGKH, CCDC122, ADAMTSL3, RP11-440G2.2, ZBTB25, PLEKHD1, EPB41L4A, MDM4, ZNF135, MTCO1P28, KMT2C

Transcription factor: ZNF587 (zinc finger protein 587)
